glutathione metabolic process (GO:0006749)
Mus musculus, miEAA, GO Annotations indirect mature

microRNAs (76):
mmu-miR-105, mmu-miR-10a-5p, mmu-miR-10b-5p, mmu-miR-1187, mmu-miR-1192, mmu-miR-1195, mmu-miR-1198-5p, mmu-miR-1199-5p, mmu-miR-124-3p, mmu-miR-1264-3p, mmu-miR-136-5p, mmu-miR-149-5p, mmu-miR-15a-5p, mmu-miR-181a-5p, mmu-miR-1898, mmu-miR-1971, mmu-miR-1981-5p, mmu-miR-21a-5p, mmu-miR-26a-5p, mmu-miR-291a-3p, mmu-miR-294-3p, mmu-miR-295-3p, mmu-miR-297b-3p, mmu-miR-298-5p, mmu-miR-301b-3p,
mmu-miR-302a-3p, mmu-miR-302b-3p, mmu-miR-302d-3p, mmu-miR-3065-5p, mmu-miR-3082-5p, mmu-miR-3089-5p, mmu-miR-30e-5p, mmu-miR-3105-3p, mmu-miR-324-3p, mmu-miR-329-3p, mmu-miR-335-3p, mmu-miR-339-5p, mmu-miR-340-5p, mmu-miR-342-3p, mmu-miR-344d-3p, mmu-miR-344e-3p, mmu-miR-34b-5p, mmu-miR-362-3p, mmu-miR-363-5p, mmu-miR-377-3p, mmu-miR-410-3p, mmu-miR-421-3p, mmu-miR-425-5p, mmu-miR-431-5p, mmu-miR-466a-3p,
mmu-miR-466a-5p, mmu-miR-466d-3p, mmu-miR-466e-3p, mmu-miR-466e-5p, mmu-miR-466i-3p, mmu-miR-466l-3p, mmu-miR-466n-3p, mmu-miR-466p-5p, mmu-miR-467g, mmu-miR-495-3p, mmu-miR-505-3p, mmu-miR-511-3p, mmu-miR-541-5p, mmu-miR-668-3p, mmu-miR-669e-5p, mmu-miR-669f-3p, mmu-miR-669m-3p, mmu-miR-694, mmu-miR-706, mmu-miR-709, mmu-miR-713, mmu-miR-759, mmu-miR-760-5p, mmu-miR-876-5p, mmu-miR-9-5p,
mmu-miR-96-5p
